Organism: Xenopus tropicalis
Source: Gene Ontology annotations
Aspect: biological process
Evidence codes: IBA biological aspect of ancestor; IEA electronic annotation

Genes annotated directly (1):
- acbd5 (acyl-CoA binding domain containing 5): acts upstream of or within, IEA

Genes annotated directly: involved in, IBA (9):
wdr45, pik3r4, wipi1, wipi2, rb1cc1, atg2b, wdr45b, atg2a, pik3c3

GO term: pexophagy
The selective autophagy process in which a peroxisome is degraded by macroautophagy.
Identifier: GO:0000425
Synonyms: macropexophagy
Parent terms: is a macroautophagy; is a autophagy of peroxisome
